Organism: Mus musculus (genes given as human orthologs)
Source: Harmonizome dataset MPO Gene-Phenotype Associations
Set type: phenotype
Association: gene-phenotype associations from phenotyping studies of knockout mice
Measurement: association by various assays depending on phenotype

Genes (270):
ABCB1, ABHD12, ACAN, ACSL4, ACTG1, ADGRB1, ADGRV1, AFF3, AGAP1, AGTPBP1, ALG10, ALMS1, AP3B2, AP3D1, APOE, AQP4, ARSA, ARSB, ASIC2, ASIC3, ATF2, ATOH1, ATP2B2, ATP6V0A4, ATP8A2,
ATP8B1, AXIN1, BARHL1, BDNF, BMP4, BSN, CA8, CACNA1D, CACNG2, CALCB, CASP3, CCDC33, CDH23, CDKN1B, CDKN2D, CEACAM16, CHD7, CHRNA10, CHRNA9, CIB2, CKMT1A, CLDN11, CLDN14, CLDN9, CLEC16A,
CLIC5, CLRN1, COCH, COL11A1, COL11A2, COL1A1, COL2A1, COL4A3, COL4A4, COL9A1, CPLX1, CS, CSF1, CSF1R, CTNNB1, CYP19A1, CYS1, DLX1, DMD, DNAH5, DNAJC5, DNM1, DUOX2, DUSP6, EDNRB,
ELMOD1, EMX2, ENPP1, EPS8L1, EPS8L2, ESPN, ESR2, EYA1, EYA4, FAM107B, FAM20C, FAS, FBXO11, FBXO2, FGF20, FGF3, FGFR1, FGFR3, FIGN, FOS, FOXI1, FOXN1, FSCN2, FZD4, GABRA5,
GABRB2, GABRB3, GATA3, GDF6, GFI1, GIPC3, GJB6, GJC3, GPX1, GRID1, GRID2, GRXCR1, GUSB, HCN2, HOXB2, HPN, IDUA, IGF1, IL17RD, ILDR1, IRS1, ISL1, KCNA1, KCNA10, KCNJ10,
KCNMA1, KCNQ1, KCNQ4, KIT, KLC2, KLHL18, LAMA2, LARGE1, LHFPL2, LHFPL5, LMX1A, LOC102723475, LOXHD1, LRIG1, LRIG2, LRP2, LRRC4, LRTOMT, MAP1A, MARVELD2, MBP, MCOLN3, MCPH1, MDK, MECOM,
MECP2, MED11, METTL24, MIR96, MITF, MKKS, MMP14, MPV17, MSRB3, MYD88, MYH9, MYO15A, MYO3A, MYO6, MYO7A, NAGLU, NDP, NFKB1, NGFR, NIPBL, NOG, NOS1AP, NOTCH3, NPR3, NPTN,
NR2F1, NTNG2, NTRK2, OCM, OGFOD3, OPRL1, OTOA, OTOF, OTOG, OTOS, PARP1, PAX8, PCDH15, PDZD7, PEX3, PHEX, PHF20, PIAS2, PITPNM1, PJVK, PMP22, POLG, POU3F4, POU4F3, PRKRA,
PSAP, PTN, PTPRQ, RDX, RERE, RGN, RPL38, S1PR2, SALL1, SALL4, SCARB2, SCN8A, SH3PXD2B, SIRT1, SIX1, SLC12A2, SLC12A6, SLC12A7, SLC17A5, SLC17A8, SLC19A2, SLC1A3, SLC25A21, SLC26A4, SLC26A5,
SLC4A11, SLC4A2, SLC4A7, SLITRK6, SNAP25, SOBP, SOD1, SOX2, SPNS2, SPRY2, SPTBN4, SRRM4, STRC, SUN1, SYNE4, SYNJ2, TBX1, TCF4, TECTA, TECTB, TFAP2A, TGIF1, THRB, TMC1, TMIE,
TMPRSS3, TNFRSF11B, TPO, TRAM2, TRIOBP, TRPA1, TRPV4, TSHR, TUB, TYRP1, UBE3B, UCN, USH1C, USH1G, USH2A, WDTC1, WHRN, ZCCHC14, ZEB1, ZNF24

Set: abnormal hearing physiology
any functional anomaly in the ability to perceive auditory stimuli (Mammalian Phenotype Ontology, MP_0001963)
Link: http://www.informatics.jax.org/searches/Phat.cgi?id=MP:0001963
